# Cardiorespiratory arrest

Organism: Homo sapiens
Source: Human Phenotype Ontology gene annotations

Genes with this phenotype in their diseases (15):
- KIT (KIT proto-oncogene, receptor tyrosine kinase): Bullous diffuse cutaneous mastocytosis (ORPHA:280785, occasional)
- SCO2 (synthesis of cytochrome C oxidase 2): cardioencephalomyopathy, fatal infantile, due to cytochrome c oxidase deficiency 1 (OMIM:604377, 3/3)
- DOT1L (DOT1 like histone lysine methyltransferase): Nil-Deshwar neurodevelopmental syndrome (OMIM:621265, 1/1)
- TSPYL1 (TSPY like 1): sudden infant death-dysgenesis of the testes syndrome (OMIM:608800)
- GPX4 (glutathione peroxidase 4): Spondylometaphyseal dysplasia, Sedaghatian type (ORPHA:93317, very frequent)
- TXNDC15 (thioredoxin domain containing 15): meckel syndrome 14 (OMIM:619879, 1/4)
- RFC4 (replication factor C subunit 4): Morimoto-Ryu-Malicdan neuromuscular syndrome (OMIM:621010, 1/1)
- LAMP2 (lysosome associated membrane protein 2): Danon disease (ORPHA:34587, very frequent)
- COL2A1 (collagen type II alpha 1 chain): Achondrogenesis type 2 (ORPHA:93296, occasional)
- MYL2 (myosin light chain 2): myopathy, myofibrillar, 12, infantile-onset, with cardiomyopathy (OMIM:619424, 2/4)
- GET3 (guided entry of tail-anchored proteins factor 3, ATPase): dilated cardiomyopathy 2H (OMIM:620203, 1/2)
- ADGRG6 (adhesion G protein-coupled receptor G6): lethal congenital contracture syndrome 9 (OMIM:616503, 1/4)
- DDC (dopa decarboxylase): aromatic L-amino acid decarboxylase deficiency (OMIM:608643, 2/11)
- SLC2A10 (solute carrier family 2 member 10): Arterial tortuosity syndrome (ORPHA:3342, occasional)
- SLC25A20 (solute carrier family 25 member 20): carnitine-acylcarnitine translocase deficiency (OMIM:212138)

Identifier: HP:0006543
Parent terms: is a Respiratory arrest
